Compound: aminopterin
Species: Homo sapiens
Database: DSigDB
Evidence: ChEMBL activity

Targets (2):
- BLM (BLM RecQ like helicase): Potency 19952.6 nM
- EHMT2 (euchromatic histone lysine methyltransferase 2): Potency 2667.9 nM
